Gene set: MP_COCHLEAR_GANGLION_HYPOPLASIA
Species: Mus musculus
Database: MSigDB 2026.2.Mm, Mammalian Phenotype Ontology
Description: decrease in the number of normal cells in normal arrangement in the cochlear ganglion, typically resulting in decreased size
Exact source: MP:0003637

Members (11):
Adgrv1 Cdh23 Cys1 Fgf3 Gabrb3 Hr Mpv17 Myo15a Ntf3 Pcdh15 Pou4f1
